GO term: nuclear mRNA surveillance of mRNA 3'-end processing
Species: Danio rerio
Database: Gene Ontology annotations
Description: The set of processes involved in identifying and degrading mRNAs with incorrectly formed 3'-ends within the nucleus.
Identifier: GO:0071031
Synonyms: nuclear mRNA catabolic process of mRNA with aberrant 3'-ends; nuclear mRNA quality control of mRNAs with aberrant 3'-ends
Parent terms: is a nuclear mRNA surveillance
Aspect: biological process
Evidence codes: IBA biological aspect of ancestor

Genes annotated directly (1):
- zcchc7 (zinc finger, CCHC domain containing 7): involved in, IBA
